Organism: Gallus gallus
Source: Gene Ontology annotations
Aspect: biological process
Evidence codes: IEA electronic annotation

Genes annotated directly (2):
- CHGA (chromogranin A): involved in, IEA
- KIT (KIT proto-oncogene, receptor tyrosine kinase): involved in, IEA

GO term: mast cell chemotaxis
The movement of a mast cell in response to an external stimulus.
Identifier: GO:0002551
Parent terms: is a leukocyte chemotaxis; is a mast cell migration
